# Joubert syndrome 30

Organism: Mus musculus
Source: Alliance of Genome Resources disease annotations
Evidence codes: IEA electronic annotation

A Joubert syndrome that has material basis in homozygous or compound heterozygous mutation in the ARMC9 gene on chromosome 2q37.

Associated genes (1):
- Armc9 (armadillo repeat containing 9): implicated via orthology, IEA based on ARMC9 (Hsa)

Identifier: DOID:0080275
Synonyms: ARMC9-RELATED CONDITION; ARMC9-RELATED DISORDERS; ARMC9-related Joubert syndrome; JBTS30
Parent terms: is a Joubert syndrome
